Conus natalis: curated Gene Ontology annotations
Source: UniProt-GOA
Evidence codes: EXP inferred from experiment

extracellular region (cellular component, GO:0005576)
- P0DMB3 (Conotoxin nt3a): located in, EXP PMID:22776330
